Gene set: EREG
Species: Homo sapiens
Database: Harmonizome dataset Pathway Commons Protein-Protein Interactions
Description: epiregulin. Epiregulin is a member of the epidermal growth factor family. Epiregulin can function as a ligand of EGFR (epidermal growth factor receptor), as well as a ligand of most members of the ERBB (v-erb-b2 oncogene homolog) family of tyrosine-kinase receptors. [provided by RefSeq, Jul 2008] (NCBI Entrez Gene Database, 2069)
Link: http://www.ncbi.nlm.nih.gov/gene/2069
Set type: interacting protein
Association: protein-protein associations from low-throughput or high-throughput protein-protein interaction data
Measurement: association by data aggregation

Genes (98):
- ABI1 (abl interactor 1)
- ABI2 (abl interactor 2)
- ADAM17 (ADAM metallopeptidase domain 17)
- AKT1 (AKT serine/threonine kinase 1)
- AKT2 (AKT serine/threonine kinase 2)
- AKT3 (AKT serine/threonine kinase 3)
- BAIAP2 (BAR/IMD domain containing adaptor protein 2)
- BCR (BCR activator of RhoGEF and GTPase)
- BRK1 (BRICK1 subunit of SCAR/WAVE actin nucleating complex)
- BTK (Bruton tyrosine kinase)
- CD247 (CD247 molecule)
- CD28 (CD28 molecule)
- CD3G (CD3 gamma subunit of T-cell receptor complex)
- CD80 (CD80 molecule)
- CD86 (CD86 molecule)
- CEP43 (centrosomal protein 43)
- CNTRL (centriolin)
- CPSF6 (cleavage and polyadenylation specific factor 6)
- CUX1 (cut like homeobox 1)
- CYFIP2 (cytoplasmic FMR1 interacting protein 2)
- EGFR (epidermal growth factor receptor)
- ERBB2 (erb-b2 receptor tyrosine kinase 2)
- ERBB3 (erb-b2 receptor tyrosine kinase 3)
- ERBB4 (erb-b2 receptor tyrosine kinase 4)
- FCGR1A (Fc gamma receptor Ia)
- FCGR2A (Fc gamma receptor IIa)
- FCGR3A (Fc gamma receptor IIIa)
- FGF1 (fibroblast growth factor 1)
- FGF10 (fibroblast growth factor 10)
- FGF16 (fibroblast growth factor 16)
- FGF17 (fibroblast growth factor 17)
- FGF18 (fibroblast growth factor 18)
- FGF19 (fibroblast growth factor 19)
- FGF2 (fibroblast growth factor 2)
- FGF20 (fibroblast growth factor 20)
- FGF22 (fibroblast growth factor 22)
- FGF23 (fibroblast growth factor 23)
- FGF3 (fibroblast growth factor 3)
- FGF4 (fibroblast growth factor 4)
- FGF5 (fibroblast growth factor 5)
- FGF6 (fibroblast growth factor 6)
- FGF7 (fibroblast growth factor 7)
- FGF8 (fibroblast growth factor 8)
- FGF9 (fibroblast growth factor 9)
- FGFR1 (fibroblast growth factor receptor 1)
- FGFR1OP2 (FGFR1 oncogene partner 2)
- FGFR2 (fibroblast growth factor receptor 2)
- FGFR3 (fibroblast growth factor receptor 3)
- FGFR4 (fibroblast growth factor receptor 4)
- FYN (FYN proto-oncogene, Src family tyrosine kinase)
- GAB1 (GRB2 associated binding protein 1)
- GAB2 (GRB2 associated binding protein 2)
- GRAP2 (GRB2 related adaptor protein 2)
- GRB2 (growth factor receptor bound protein 2)
- HRAS (HRas proto-oncogene, GTPase)
- IGHG1 (immunoglobulin heavy constant gamma 1 (G1m marker))
- IGHG2 (immunoglobulin heavy constant gamma 2 (G2m marker))
- IGHG3 (immunoglobulin heavy constant gamma 3 (G3m marker))
- IGHG4 (immunoglobulin heavy constant gamma 4 (G4m marker))
- IGKC (immunoglobulin kappa constant)
- IGKV1-5 (immunoglobulin kappa variable 1-5)
- IGKV4-1 (immunoglobulin kappa variable 4-1)
- IGLC1 (immunoglobulin lambda constant 1)
- IGLC2 (immunoglobulin lambda constant 2)
- IGLC3 (immunoglobulin lambda constant 3 (Kern-Oz+ marker))
- IGLC6 (immunoglobulin lambda constant 6)
- ITK (IL2 inducible T cell kinase)
- KL (klotho)
- KLB (klotho beta)
- KRAS (KRas proto-oncogene, GTPase)
- LAT (linker for activation of T cells)
- LAT2 (linker for activation of T cells family member 2)
- LCK (LCK proto-oncogene, Src family tyrosine kinase)
- LCP2 (lymphocyte cytosolic protein 2)
- LRRFIP1 (LRR binding FLII interacting protein 1)
- MYO18A (myosin XVIIIA)
- NCKAP1 (NCK associated protein 1)
- NRAS (NRAS proto-oncogene, GTPase)
- PDPK1 (3-phosphoinositide dependent protein kinase 1)
- PLCG1 (phospholipase C gamma 1)
- PLCG2 (phospholipase C gamma 2)
- RAC1 (Rac family small GTPase 1)
- RHOA (ras homolog family member A)
- SHC1 (SHC adaptor protein 1)
- SOS1 (SOS Ras/Rac guanine nucleotide exchange factor 1)
- SRC (SRC proto-oncogene, non-receptor tyrosine kinase)
- SYK (spleen associated tyrosine kinase)
- TEC (tec protein tyrosine kinase)
- TRIM24 (tripartite motif containing 24)
- TXK (TXK tyrosine kinase)
- VAV1 (vav guanine nucleotide exchange factor 1)
- VAV2 (vav guanine nucleotide exchange factor 2)
- VAV3 (vav guanine nucleotide exchange factor 3)
- WASF1 (WASP family member 1)
- WASF2 (WASP family member 2)
- WASF3 (WASP family member 3)
- YES1 (YES proto-oncogene 1, Src family tyrosine kinase)
- ZMYM2 (zinc finger MYM-type containing 2)
